# 20035825-TableS2b

Organism: Homo sapiens
Source: Harmonizome dataset GeneSigDB Published Gene Signatures
Set type: PubMedID
Association: gene-PubMedID associations by PubMedID of publication reporting gene signature
Measurement: association by data aggregation

Genes (130):
- MCM10 (minichromosome maintenance 10 replication initiation factor)
- SAPCD2 (suppressor APC domain containing 2)
- AIF1 (allograft inflammatory factor 1)
- TXNIP (thioredoxin interacting protein)
- HSP90AB1 (heat shock protein 90 alpha family class B member 1)
- NBR1 (NBR1 autophagy cargo receptor)
- COL14A1 (collagen type XIV alpha 1 chain)
- HSD17B12 (hydroxysteroid 17-beta dehydrogenase 12)
- ABTB2 (ankyrin repeat and BTB domain containing 2)
- FCRLA (Fc receptor like A)
- FOXRED1 (FAD dependent oxidoreductase domain containing 1)
- C1QTNF5 (C1q and TNF related 5)
- RADIL (Rap associating with DIL domain)
- CHRDL1 (chordin like 1)
- XTBD1 (XRN2 binding domain containing 1)
- IGFBP3 (insulin like growth factor binding protein 3)
- FKBP10 (FKBP prolyl isomerase 10)
- SH3TC1 (SH3 domain and tetratricopeptide repeats 1)
- ABI3BP (ABI family member 3 binding protein)
- FN1 (fibronectin 1)
- SESN3 (sestrin 3)
- OAF (out at first homolog)
- ALPL (alkaline phosphatase, biomineralization associated)
- TMEFF2 (transmembrane protein with EGF like and two follistatin like domains 2)
- PLEKHA6 (pleckstrin homology domain containing A6)
- SLC9D1 (solute carrier family 9 member D1)
- POLD3 (DNA polymerase delta 3, accessory subunit)
- FHIP1A (FHF complex subunit HOOK interacting protein 1A)
- LTA4H (leukotriene A4 hydrolase)
- IGF1 (insulin like growth factor 1)
- CASP4 (caspase 4)
- RFLNA (refilin A)
- AFAP1L2 (actin filament associated protein 1 like 2)
- SUZ12 (SUZ12 polycomb repressive complex 2 subunit)
- MESD (mesoderm development LRP chaperone)
- NCKAP1L (NCK associated protein 1 like)
- PAMR1 (peptidase domain containing associated with muscle regeneration 1)
- KCNJ8 (potassium inwardly rectifying channel subfamily J member 8)
- ANP32E (acidic nuclear phosphoprotein 32 family member E)
- MEST (mesoderm specific transcript)
- ZNRF1 (zinc and ring finger 1)
- RASGRP3 (RAS guanyl releasing protein 3)
- TNFSF10 (TNF superfamily member 10)
- MEOX1 (mesenchyme homeobox 1)
- UBR1 (ubiquitin protein ligase E3 component n-recognin 1)
- ZNF319 (zinc finger protein 319)
- AFG2A (AAA ATPase AFG2A)
- CTNND1 (catenin delta 1)
- VIRMA (vir like m6A methyltransferase associated)
- ANGPT2 (angiopoietin 2)
- METTL24 (methyltransferase like 24)
- BRCA2 (BRCA2 DNA repair associated)
- NUP153 (nucleoporin 153)
- ARMCX3 (armadillo repeat containing X-linked 3)
- REV3L (REV3 like, DNA directed polymerase zeta catalytic subunit)
- PARP8 (poly(ADP-ribose) polymerase family member 8)
- FBN1 (fibrillin 1)
- AP1AR (adaptor related protein complex 1 associated regulatory protein)
- PLEKHA4 (pleckstrin homology domain containing A4)
- GOLIM4 (golgi integral membrane protein 4)
- LMNB2 (lamin B2)
- N4BP3 (NEDD4 binding protein 3)
- SFSWAP (splicing factor SWAP)
- RDH11 (retinol dehydrogenase 11)
- SH3KBP1 (SH3 domain containing kinase binding protein 1)
- SLIT2 (slit guidance ligand 2)
- RAB30 (RAB30, member RAS oncogene family)
- GRK2 (G protein-coupled receptor kinase 2)
- TRIM47 (tripartite motif containing 47)
- TUT7 (terminal uridylyl transferase 7)
- ARHGEF40 (Rho guanine nucleotide exchange factor 40)
- CLEC11A (C-type lectin domain containing 11A)
- AZIN1 (antizyme inhibitor 1)
- C1QTNF12 (C1q and TNF related 12)
- MMP3 (matrix metallopeptidase 3)
- ATP6V0A2 (ATPase H+ transporting V0 subunit a2)
- H2AX (H2A.X variant histone)
- MEX3B (mex-3 RNA binding family member B)
- C1orf198 (chromosome 1 open reading frame 198)
- MAFB (MAF bZIP transcription factor B)
- MSH6 (mutS homolog 6)
- PRDM8 (PR/SET domain 8)
- SHISA2 (shisa family member 2)
- PEX14 (peroxisomal biogenesis factor 14)
- TMEM131L (transmembrane 131 like)
- ABCC5 (ATP binding cassette subfamily C member 5)
- MYCBPAP (MYCBP associated protein)
- MRPL44 (mitochondrial ribosomal protein L44)
- TXK (TXK tyrosine kinase)
- COPG1 (coat protein complex I subunit gamma 1)
- MAD1L1 (mitotic arrest deficient 1 like 1)
- FAM114A1 (family with sequence similarity 114 member A1)
- KIF23 (kinesin family member 23)
- SLC38A2 (solute carrier family 38 member 2)
- MYO5A (myosin VA)
- ATP13A4 (ATPase 13A4)
- THUMPD2 (THUMP domain 2 tRNA and snRNA guanosine methyltransferase)
- PIK3CD (phosphatidylinositol-4,5-bisphosphate 3-kinase catalytic subunit delta)
- RUFY1 (RUN and FYVE domain containing 1)
- RHOU (ras homolog family member U)
- GTF2E1 (general transcription factor IIE subunit 1)
- GPSM2 (G protein signaling modulator 2)
- YES1 (YES proto-oncogene 1, Src family tyrosine kinase)
- RNMT (RNA guanine-7 methyltransferase)
- KRT23 (keratin 23)
- TCF15 (transcription factor 15)
- ITGA6 (integrin subunit alpha 6)
- GVINP1 (GTPase, very large interferon inducible pseudogene 1)
- NFKB1 (nuclear factor kappa B subunit 1)
- E2F7 (E2F transcription factor 7)
- NREP (neuronal regeneration related protein)
- GBP3 (guanylate binding protein 3)
- TCF19 (transcription factor 19)
- RBMX (RNA binding motif protein X-linked)
- PMEPA1 (prostate transmembrane protein, androgen induced 1)
- ZFHX3 (zinc finger homeobox 3)
- GBP4 (guanylate binding protein 4)
- KLF3 (KLF transcription factor 3)
- GGA3 (golgi associated, gamma adaptin ear containing, ARF binding protein 3)
- DKK3 (dickkopf Wnt signaling pathway inhibitor 3)
- ALDH9A1 (aldehyde dehydrogenase 9 family member A1)
- MED26 (mediator complex subunit 26)
- MLLT1 (MLLT1 super elongation complex subunit)
- NCF4 (neutrophil cytosolic factor 4)
- CDH11 (cadherin 11)
- ZNF236 (zinc finger protein 236)
- C1S (complement C1s)
- RRM2 (ribonucleotide reductase regulatory subunit M2)
- KRABD3 (KRAB domain containing 3)
- BICDL1 (BICD family like cargo adaptor 1)

Study: PMID:20035825
Link: http://genesigdb.org/genesigdb/signaturedetail.jsp?signatureId=20035825-TableS2b
